thyroid gland disease
Homo sapiens, Harmonizome dataset GWASdb SNP-Disease Associations

An endocrine system disease that is located_in the thyroid. (Human Disease Ontology, DOID_50)

Link: http://jjwanglab.org/gwasdb/gwasdb2/gwasdb2/go_trait/DOID:50
Set type: disease
Association: gene-disease associations by manual GWAS curation
Measurement: genetic association by data aggregation from genome-wide association and other genetic association studies

Genes (153):
PDE8B, CUBN, DIO1, TMEM196, PDE10A, HSPA4L, ADAM23, TTC21A, HACE1, FGF7, EPS15L1, SLC14A2, DNAH7, FGD4, SLC35F3, LRRC4C, MED27, ZDHHC21, HPS1, RPH3A, SMIM23, PRKCH, EPAS1, DLG2, PHACTR1,
FAM110B, LHX3, C1QTNF6, TSHR, NFIA, TSBP1, PRDM11, INSR, CAPZB, SLAMF6, NRG1, GLIS3, HLA-J, LPCAT2, TCF19, CCHCR1, ABCF1, MUC22, FCRL3, SH2B3, ITPR3, ATXN2, CEP43, TAP2, MOG,
NAA25, CEP128, HECTD4, VAV3, DDX39B, PTPN11, CNTNAP2, TG, FCRL1, MICOS10, RAC2, TNF, NELFE, SLA, RNASET2, SHQ1, CD5L, HLA-B, PTPRT, HLA-DQA1, BACH2, HLA-DQB1, C6orf15, NCKAP5, ABO,
FCRL2, CFB, RECQL5, ASIC2, ZNF804B, CTLA4, MTF1, HCG22, LOC100506999, TSHZ2, INPP5B, HNRNPAB, CALD1, PFKP, PPP2R2C, RAB20, CLECL1, CALN1, PRKCE, GRIN3A, LACTB, ZDHHC17, THSD4, PCDH15, GNG2,
SLC4A4, VAV1, SNAP47, AGER, BTNL2, FOXE1, GTF2F1, FKTN, TASP1, VTI1A, IGF2BP3, RBP4, VMP1, TTLL6, TRIM15, CCN4, STAC, RTKN2, ANKRD26, WHRN, YRDC, CASC15, CLDN2, IL2RA, ARHGEF10,
KIRREL3, CHL1, KLHL29, DCBLD1, IGF2BP1, URI1, CSMD3, OPCML, DAAM1, RIN2, DKK2, TNNT3, CNTN4, SORL1, GPC5, ERICH1, ERCC5, MACROD2, MAN1C1, KALRN, RNF144A, HCG9, CIPC, ACSF3, IRF2BPL,
LEMD2, CLEC16A, GABBR1
